Organism: Mus musculus
Source: Enrichr library MGI Mammalian Phenotype 2017
Set type: genes associated with a phenotype

Genes (16):
- Sfrp2 (secreted frizzled-related protein 2)
- Irf6 (interferon regulatory factor 6)
- Chd7 (chromodomain helicase DNA binding protein 7)
- Itgb1 (integrin beta 1 (fibronectin receptor beta))
- Hoxd13 (homeobox D13)
- Gli3 (GLI-Kruppel family member GLI3)
- Rdh10 (retinol dehydrogenase 10 (all-trans))
- Sirt1 (sirtuin 1)
- Gdf5 (growth differentiation factor 5)
- Ihh (Indian hedgehog)
- Bmpr1b (bone morphogenetic protein receptor, type 1B)
- Flvcr1 (feline leukemia virus subgroup C cellular receptor 1)
- Hoxa13 (homeobox A13)
- Jag2 (jagged 2)
- Gas1 (growth arrest specific 1)
- Cilk1 (ciliogenesis associated kinase 1)

Set: MP:0006280 abnormal digit development
